Organism: Candida dubliniensis CD36
Source: Gene Ontology annotations
Aspect: molecular function
Evidence codes: IEA electronic annotation

Genes annotated directly (1):
- GPH1: enables, IEA

GO term: 1,4-alpha-oligoglucan phosphorylase activity
Catalysis of the reaction: 1,4-alpha-D-glucosyl(n) + phosphate = 1,4-alpha-D-glucosyl(n-1) + alpha-D-glucose 1-phosphate.
Identifier: GO:0004645
Parent terms: is a hexosyltransferase activity
